Organism: Homo sapiens
Source: Harmonizome dataset Phosphosite Textmining Biological Term Annotations
Set type: biological term
Association: protein-biological term associations by occurrence of biological term in abstracts of publications describing phosphosite on protein
Measurement: association by text-mining

Genes (173):
A1CF, ACACA, ACLY, ADD1, AGTR1, AKT1, AKT2, AKT3, ALDH1L1, ANXA1, ANXA2, APPL1, ARAF, ARHGAP31, ARHGDIA, ARHGEF2, ATF2, ATM, ATP7B, ATR, AURKB, CALM1, CDC25C, CDC42, CDK1,
CDKN1B, CDX2, CEACAM1, CEBPA, CEBPB, CFL1, CHEK1, CHEK2, CHUK, COMT, CREB1, CREBBP, CRTC2, CSF3R, CTNNB1, CTTN, CYP3A4, DBI, DDR1, DGKA, DUSP6, EEF2, EGFR, EIF2S1, EIF4E,
EIF4EBP1, EIF4G1, EP300, ERBB3, ERN1, ETS1, EZR, F11R, FAS, FES, FOXA2, FOXM1, FOXO1, FOXO3, FYN, GAB1, GATA4, GJB1, GNAI2, GNMT, GOLGA2, GSK3A, GSK3B, GYS2, H2AX,
H3C1, HGS, HMGCR, HNF1A, HNF4A, IKBKB, INSR, IRS1, IRS2, ITPR1, JAK2, JUN, KAT2A, KCNB1, KRT18, KRT8, LATS1, LCK, LEPR, LRATD1, MAP2K4, MAPK1, MAPK14, MAPK3, MAPK8,
MAPK9, MDM2, MED1, MET, MLXIPL, MOB1B, MST1R, MTOR, MYL12B, NDC80, NDRG1, NF2, NFKBIA, NHERF1, NOS1, NR1H3, NR1I2, NR1I3, NR2C2, OCLN, PAK1, PAK2, PDE3B, PDIA6, PFKFB1,
PFKFB2, PKLR, PLCG1, PPARA, PPARGC1A, PPP1R12A, PPP2CA, PRDX1, PRKAA1, PRKAA2, PRKAB1, PRKCE, PRKD1, PSMA2, PTK2, PXN, RACK1, RARA, RB1, RELA, RET, RPS6, RPS6KA1, RPS6KB1, RXRA,
SGK1, SHC1, SIRT1, SKI, SLC10A1, SMAD1, SMAD2, SPSB1, SRC, SREBF1, STAP2, STAT1, STAT3, STAT5A, STK11, STK3, STK38, STK4, STMN1, TP53, ULK1, VTN, YES1

Set: hepatocytes
